Organism: Mus musculus
Source: Enrichr library MGI Mammalian Phenotype Level 4 2024
Set type: genes associated with a phenotype
Resource: http://www.informatics.jax.org/

Genes (35):
Aff1, Bad, Bag3, Braf, Col10a1, Cxcr2, Cyp11b1, Cyp1a1, Dad1, Dnajc11, Eef1a2, Esr1, Hr, Il7, Jak3, Kat6a, Lig4, Mdm2, Atr, Pfdn1, Phc1, Phc3, Ppp3cb, Prl3d1, Rassf2,
Rorc, Rps27l, Slc25a46, Tfap4, Tmem248, Tnfsf11, Tsc22d3, Whrn, Wwox, Zfp521

Gene set: Decreased Thymus Weight MP:0004956
